Organism: Homo sapiens
Source: Harmonizome dataset GWAS Catalog SNP-Phenotype Associations
Set type: phenotype
Association: gene-phenotype associations by manual GWAS curation
Measurement: genetic association by data aggregation from genome-wide association and other genetic association studies

Genes (6):
- CASC15 (cancer susceptibility 15)
- LMO1 (LIM domain only 1)
- BARD1 (BRCA1 associated RING domain 1)
- HACE1 (HECT domain and ankyrin repeat containing E3 ubiquitin protein ligase 1)
- LIN28B (lin-28 RNA binding posttranscriptional regulator B)
- HSD17B12 (hydroxysteroid 17-beta dehydrogenase 12)

Set: Neuroblastoma
A neuroblastic tumor characterized by the presence of neuroblastic cells, the absence of ganglion cells, and the absence of a prominent Schwannian stroma formation.. A common neoplasm of early childhood arising from neural crest cells in the sympathetic nervous system, and characterized by diverse clinical behavior, ranging from spontaneous remission to rapid metastatic progression and death. This tumor is the most common intraabdominal malignancy of childhood, but it may also arise from thorax, neck, or rarely occur in the central nervous system. Histologic features include uniform round cells with hyperchromatic nuclei arranged in nests and separated by fibrovascular septa. Neuroblastomas may be associated with the opsoclonus-myoclonus syndrome. (From DeVita et al., Cancer: Principles and Practice of Oncology, 5th ed, pp2099-2101; Curr Opin Oncol 1998 Jan;10(1):43-51)|A common neoplasm of early childhood arising from neural crest cells in the sympathetic nervous system, and characterized by diverse clinical behavior, ranging from spontaneous remission to rapid metastatic progression and death. This tumor is the most common intraabdominal malignancy of childhood, but it may also arise from thorax, neck, or rarely occur in the central nervous system. Histologic features include uniform round cells with hyperchromatic nuclei arranged in nests and separated by fibrovascular septa. Neuroblastomas may be associated with the opsoclonus-myoclonus syndrome (MeSH). (Experimental Factor Ontology, EFO_0000621)
Link: https://www.ebi.ac.uk/gwas/search?query=Neuroblastoma
